vestibular reflex
Danio rerio, ZFIN single-gene phenotypes, by affected structure or process

A reflex process in which a response to an angular or linear acceleration stimulus begins with an afferent nerve impulse from a receptor in the inner ear and ends with the compensatory action of eye muscles. Signaling never reaches a level of consciousness.

Identifier: GO:0060005
Parent terms: is a reflex
Child terms with annotated genes: angular vestibuloocular reflex (2)
Aspect: biological process

Genes whose perturbation gives this phenotype (9):
- nsfa (N-ethylmaleimide-sensitive factor a): (decreased process quality) nsfa<st53/+>; nsfa<zf3929/+> ZDB-PUB-230408-44
- slc17a8 (solute carrier family 17 member 8): (disrupted) WT + MO2-slc17a8 ZDB-PUB-080309-24; (disrupted) WT + MO1-slc17a8 ZDB-PUB-080309-24; (disrupted) slc17a8<vo1/vo1> ZDB-PUB-080309-24
- pax5 (paired box 5): (delayed) AB + MO1-pax5 + MO2-pax5 + MO3-pax5 + MO4-pax5 + MO5-pax5 ZDB-PUB-061020-10; (disrupted) AB + MO1-pax5 + MO2-pax5 + MO3-pax5 + MO4-pax5 + MO5-pax5 ZDB-PUB-061020-10
- dlx3b (distal-less homeobox 3b): (decreased process quality) TU + MO1-dlx3b ZDB-PUB-180907-6
- synj1 (synaptojanin 1): (disrupted) synj1<tQ296X/tQ296X> ZDB-PUB-090511-26; (decreased magnitude) synj1<tQ296X/tQ296X> ZDB-PUB-100910-30
- cdh23 (cadherin related 23): (absent) cdh23<tc317e/tc317e> ZDB-PUB-100910-30; (disrupted) cdh23<tj264/tj264> ZDB-PUB-080309-24
- otog (otogelin): (absent) otog<vo66/vo66> (TU) ZDB-PUB-100910-30
- mafba (MAF bZIP transcription factor Ba): (amplitude) mafba<b337/b337> ZDB-PUB-140626-1
- tmc2b (transmembrane channel-like 2b): (decreased occurrence) tmc2b<sa8817/sa8817> ZDB-PUB-200507-4

Further genes annotated to more specific terms (2):
ap1b1 ctbp2l
